GO0006351 transcription dna dependent
Rattus norvegicus, miEAA, miRWalk GO mature

microRNAs (20):
- rno-miR-200c-3p
- rno-miR-23b-3p
- rno-miR-30a-5p
- rno-miR-18a-5p
- rno-miR-34a-5p
- rno-miR-146a-5p
- rno-miR-200b-3p
- rno-miR-200a-3p
- rno-miR-24-3p
- rno-miR-21-5p
- rno-let-7a-5p
- rno-miR-124-3p
- rno-miR-29a-3p
- rno-miR-132-3p
- rno-miR-30e-5p
- rno-miR-29b-3p
- rno-miR-30c-5p
- rno-miR-30b-5p
- rno-miR-30d-5p
- rno-miR-429
